leukoencephalopathy with vanishing white matter 5
Saccharomyces cerevisiae S288C, Alliance of Genome Resources disease annotations

A leukoencephalopathy with vanishing white matter that has material basis in homozygous or compound heterozygous mutation in the EIF2B5 gene on chromosome 3q27.

Identifier: DOID:0070367
Synonyms: CLE; Cree leukoencephalopathy; VWM5
Parent terms: is a leukoencephalopathy with vanishing white matter
Evidence codes: IEA electronic annotation

Associated genes (1):
- GCD6 (translation initiation factor eIF2B catalytic subunit epsilon): implicated via orthology, IEA based on EIF2B5 (Hsa)
